Gene set: PMC6750256-NIHMS1534152-supplement-7.xlsx-Gene List-Expression Down
Species: Homo sapiens
Database: Enrichr library Rummagene signatures
Study: PMC6750256
Set type: gene sets mined from supplementary tables of open-access papers
Resource: https://rummagene.com/

Labelled down (538):
AAGAB, ABCC8, ABCG2, ABCG4, ABHD12, ABTB1, ACTR1A, ACTR1B, ADAM22, ADAM23, ADAMTSL1, ADORA1, ADSS2, AFG3L2, AGK, AHCY, AKAP6, ANAPC1, ANAPC5, ANAPC7, ANK3, ANKRD28, ANKS6, ANXA6, AP1AR,
APBB1, ARFGAP1, ARFGEF2, ARHGAP44, ARHGEF2, ARIH2, ARL6, ARMC1, ASAH2, ASB13, ASB8, ASH2L, ATG14, ATG16L1, ATG2B, ATG4D, ATL1, ATP1A1, ATP1B1, ATP2B1, ATP2B2, ATP5F1A, ATP5F1B, ATP5F1D, ATP6AP2,
ATP6V1E1, ATR, ATRN, AUH, BBS7, BCAS3, BCL2L2, BECN1, BEX3, BMERB1, BMPER, BNIP3L, BPNT2, BTF3L4, C2CD5, CABP1, CACNA2D3, CADPS, CADPS2, CALM2, CAMK2G, CAMK4, CAMKK2, CAMTA1, CAND2,
CARNS1, CASD1, CCDC184, CCDC25, CD99L2, CDK14, CELSR2, CERCAM, CFAP206, CHGA, CHIC1, CHN1, CHRNB3, CIDEA, CKAP5, CLASP2, CLCN3, CLCN4, CLEC2L, CLSTN3, CMAS, CMTR1, CNTNAP1, COL19A1, COL25A1,
COL9A2, COPG1, COPS7A, COQ6, CORO2A, CORO2B, COX7A1, CPLX1, CRTAC1, CTSF, CTXN3, CUTA, CYRIB, DCAF8, DCTN1, DCTN2, DCUN1D2, DCUN1D4, DDHD2, DDX1, DEPDC5, DGKI, DHCR24, DHPS, DIPK1A,
DIRAS1, DIRAS2, DLAT, DLGAP1, DNAJC18, DNAJC6, DNM1L, DNM3, DOCK3, DOP1B, DYNC1I1, DYNLT5, E2F1, ECPAS, EDN3, EIF3K, EIF5A2, EMILIN3, ENO2, ENOPH1, ENY2, EPB41L3, EPS15, ERCC6, EXTL2,
FAHD2A, FAHD2B, FAM131B, FAM174A, FAM219A, FAM220A, FAM220BP, FAM234B, FAM241B, FAM43B, FAM81A, FARSA, FARSB, FBLN7, FBXO25, FBXO9, FBXW7, FGF12, FGF14, FIBP, FIS1, FRG1, FSD1, FTSJ1, FYRD1,
GABARAPL1, GABARAPL3, GABRA1, GABRB2, GABRD, GALNT6, GARNL3, GAS7, GDPD1, GGT7, GLMN, GLRB, GLS2, GOT1, GPCPD1, GPIHBP1, GPLD1, GPR12, GPR137C, GPR158, GPR61, GPR85, GRAMD1B, GRID1, GRIN2A,
GTF3C2, H4C1, H4C11, H4C12, H4C13, H4C14, H4C15, H4C16, H4C2, H4C3, H4C4, H4C5, H4C6, H4C8, H4C9, HACL1, HECW2, HENMT1, HERC3, HID1, HINT1, HPF1, HR, ICA1, IDH3A,
IFT52, IGSF8, INPP5F, INPP5J, INTS15, IPCEF1, IPO13, IQCB1, IQSEC1, IRGQ, ITFG1, ITM2A, ITPR1, KCNA1, KCNA2, KCNAB1, KCNH8, KCNJ11, KCNJ3, KCNS1, KCNS3, KIFAP3, KIFBP, KLF13, KLHDC2,
KLHDC3, KLHL3, LAMTOR4, LANCL1, LARP6, LCMT1, LGI3, LIN54, LMBRD1, LNP1, LPCAT4, LRP8, LRRC40, LRRC47, LTN1, LYNX1, LYNX1-SLURP2, MAGEE1, MAP3K9, MAP4K2, MAP6D1, MAPK9, MAT2B, MBTPS2, MCAT,
MCRS1, MDGA2, MFN1, MFN2, MFSD6, MIGA1, MOAP1, MON2, MPPED2, MRAP2, MRPL37, MRPS9, MTMR2, MTMR4, MTMR7, MTR, MTX2, MTX3, MYG1, NABP2, NAPG, NARS1, NCALD, NDRG3, NDUFS1,
NDUFS2, NDUFS3, NDUFV1, NECAB1, NEMP2, NET1, NFU1, NGEF, NHLH2, NIF3L1, NIPA1, NMRAL1, NNT, NOMO1, NOMO2, NOMO3, NOVA1, NRN1, NRXN3, NT5DC1, NTN4, NUAK1, NUP210, NXPH3, OAT,
OCIAD1, OGDH, OGDHL, OPN3, OPTN, ORC2, ORC3, OTUB1, OTUD7A, OXR1, PABPC1L2B, PACSIN3, PAFAH1B1, PAPSS1, PARD6A, PARP6, PCDHA1, PCDHB10, PCDHB6, PCDHB9, PCMT1, PDCD6IP, PDE10A, PELI3, PEX11B,
PEX5, PEX5L, PICK1, PIK3CB, PIK3R1, PIP4P2, PJA2, PLBD2, PLCB1, PLLP, PLXDC1, PNMA3, POLR3F, PORCN, PPIA, PPIP5K2, PPM1H, PPOX, PPP2R1A, PPP2R5B, PPP3CA, PREP, PREPL, PRKAR1A, PRKCE,
PRPF19, PRPS1, PSMC2, PSMD7, PSME3IP1, PSMG3, PTPRD, PVALB, QTMAN, RAB37, RAB3GAP2, RABEPK, RAD18, RASGRF1, RASGRP1, RBM11, RCAN2, RCOR3, REPS2, RETREG2, RGS4, RHOBTB1, RIMKLA, RMND5B, RNASE1,
RNF113A, RNF157, RNMT, RRAGA, RTKN2, RXRB, SAE1, SAMM50, SANBR, SCN1B, SCN2A, SCN4B, SCN8A, SDHA, SEC14L5, SEC23A, SEMA3G, SEMA7A, SERGEF, SERINC3, SERTAD4, SESTD1, SEZ6L2, SFTPD, SHD,
SLC12A2, SLC16A7, SLC22A15, SLC24A2, SLC25A12, SLC25A14, SLC25A3, SLC25A36, SLC25A40, SLC27A4, SLC29A1, SLC33A2, SLC35B3, SLC35B4, SLC35H1, SLC36A1, SLC38A5, SLC39A10, SLC45A1, SLC4A8, SLC8A1, SMYD2, SNU13, SNX14, SNX17,
SOWAHB, SPDEF, SPRYD3, SPTSSB, SRD5A3, ST8SIA1, STAU2, STN1, STRBP, STXBP5L, SUCLA2, SUCLG1, SULT4A1, SUV39H1, SV2B, SVOP, SYNDIG1, SYT11, SYT12, SYT2, SYT3, TADA1, TAGLN3, TARBP1, TBC1D4,
TBC1D7, TCEAL7, TESPA1, TIMM17A, TMEM14A, TMEM169, TMEM177, TMSB4X, TMX4, TOMM20, TOP2B, TOPBP1, TOR1A, TPP2, TRAPPC11, TRIM3, TRIM37, TRPC1, TRPC4AP, TSPAN5, TTBK2, TTC19, TTLL11, TTLL7, TUBA4A,
TUBG1, TUBGCP5, UBAP1L, UBE2QL1, UBL7, UBR3, UCHL5, UNC80, UQCRFS1, UQCRFS1P1, UQCRH, UQCRHL, USF1, USP19, USP32, USP33, USP6, USP9Y, UVRAG, VAMP1, VDAC3, VPS11, VPS16, VPS25, VPS36,
VWC2, WDR54, ZBBX, ZBTB24, ZNF18, ZNF25, ZNF365, ZNF385B, ZNF449, ZNF740, ZNF804B, ZRANB1, ZYG11B
